Proteasome complex
Homo sapiens, Harmonizome dataset CM4AI U2OS Cell Map Protein Localization Assemblies

A large multisubunit complex which catalyzes protein degradation, found in eukaryotes, archaea and some bacteria. In eukaryotes, this complex consists of the barrel shaped proteasome core complex and one or two associated proteins or complexes that act in regulating entry into or exit from the core. (Gene Ontology, GO_0000502)

Set type: biological term
Association: protein-biological term associations from integrated AP-MS interactions and IF imaging
Measurement: association by data aggregation

Genes (20):
PSMD12, TXNL1, PSMD13, PSMD4, PSMA1, PSMC1, PSMB9, PSMD14, PSMD8, PSMA4, ADRM1, PAAF1, PSMB8, PSMC3, PSMA6, PSMA5, PSMB10, PSMB7, PSMC6, PSMD3
